# GO0042136 neurotransmitter biosynthetic process

Organism: Homo sapiens
Source: miEAA, miRWalk GO mature

microRNAs (15):
- hsa-miR-1-3p
- hsa-miR-100-5p
- hsa-miR-124-3p
- hsa-miR-128-3p
- hsa-miR-155-5p
- hsa-miR-16-5p
- hsa-miR-192-5p
- hsa-miR-215-5p
- hsa-miR-22-3p
- hsa-miR-27a-3p
- hsa-miR-335-5p
- hsa-miR-34a-5p
- hsa-miR-497-5p
- hsa-miR-615-3p
- hsa-miR-92a-3p
